Organism: Homo sapiens
Source: miEAA, miRTarBase mature

microRNAs (52):
hsa-miR-1-5p, hsa-miR-1264, hsa-miR-1289, hsa-miR-1305, hsa-miR-130a-5p, hsa-miR-150-5p, hsa-miR-16-1-3p, hsa-miR-186-3p, hsa-miR-18a-3p, hsa-miR-190a-5p, hsa-miR-190b-5p, hsa-miR-1913, hsa-miR-192-5p, hsa-miR-212-5p, hsa-miR-215-5p, hsa-miR-23a-3p, hsa-miR-23b-3p, hsa-miR-23c, hsa-miR-3074-3p, hsa-miR-3194-3p, hsa-miR-3198, hsa-miR-324-3p, hsa-miR-331-5p, hsa-miR-376a-3p, hsa-miR-376b-3p,
hsa-miR-4294, hsa-miR-4309, hsa-miR-431-5p, hsa-miR-4453, hsa-miR-4538, hsa-miR-4678, hsa-miR-4707-3p, hsa-miR-4757-5p, hsa-miR-4775, hsa-miR-4795-3p, hsa-miR-4802-5p, hsa-miR-5004-3p, hsa-miR-5010-3p, hsa-miR-5094, hsa-miR-5691, hsa-miR-587, hsa-miR-590-3p, hsa-miR-599, hsa-miR-627-3p, hsa-miR-6514-5p, hsa-miR-6744-3p, hsa-miR-6778-3p, hsa-miR-6805-3p, hsa-miR-6878-3p, hsa-miR-8076,
hsa-miR-9-5p, hsa-miR-924

microRNA set: PIGM
